# SOX3 (SRY-box transcription factor 3)

Organism: Homo sapiens
Source: ChEA3 tissue library, lymphatic
Content: genes co-expressed with the factor in samples of this tissue

Co-expressed genes (300):
VTA1P1, RP11-528A4.3, RP11-692E14.1, ZNF877P, HPRT1P3, RP11-212J19.1, RP11-719N22.1, RP11-1003J3.1, OR10P1, AC124944.4, CTB-63M22.1, XXBAC-B33L19.10, CH507-145C22.2, RP11-345P4.11, RPS26P43, RP11-429O2.1, RP11-960H2.1, RP11-1149M3.2, RP6-29D12.2, AC012075.1, OR51N1P, ABC9-43961700F1.1, SPANXN1, UBTFL3, RPS12P21,
OR7E25P, OR6D1P, CNN2P12, ABHD17AP9, OR4A6P, SPATA31E2P, RP11-361M4.1, NOSIP, RP11-98P2.1, SNRPCP1, RP4-583P15.14, RP11-331N16.1, SPATA31D2P, RETN, IQCF4P, MTND4P1, KRT127P, USP17L11, RPL9P8, KRASP1, RCC2P3, DEFB112, RPL9P15, IGLV3-24, RP11-143E21.1,
RP11-19P22.7, RP11-438O11.1, CELA1, MTND5P4, GCSHP2, PPP6R2P1, RBM22P13, PPP1R8P1, CPA5, RP11-111A24.2, KRTAP10-3, RP11-80F22.8, RPSAP14, TMEM200B, AC008155.2, RP11-483E23.4, RP11-692N5.2, RP11-710E1.1, VN1R31P, POM121L13P, RP11-393N21.1, RP11-109E12.4, UBE2V1P10, RP11-631M6.2, RP11-89B16.2,
RP11-359P18.8, FGF19, RP5-1128N12.2, VN1R66P, RP11-715F10.6, RP11-449J3.3, RP11-75A9.1, RP11-702C7.2, CBY2, DGAT2L7P, FAM220BP, GPR139, RP11-515C16.7, CTD-2282P23.1, UBE2DNL, RP11-344L13.1, CTD-2060F24.1, PPP1R2C, KRTAP4-12, RP11-313I2.13, RP13-34L8.8, AF003529.2, CKBP1, RPS19BP1, OR7A15P,
RP11-118H4.3, RHBDF1P1, DYNLL1P6, TEX13B, AC079112.1, RP11-325E14.2, ZACNP1, MTND1P28, RP11-63K6.4, RP11-147B8.4, FAM47DP, AKR1B1P4, CEND1P1, NPAP1P7, AC152010.1, CYP2A7P1, CABYRP1, RP11-408E5.6, ARAFP2, MARK2P13, MED15P5, RP11-241F15.5, RP11-126O22.1, RP11-300I6.5, MTCYBP27,
SMC4P1, IGHVIII-2-1, MZT2B, AP000647.3, CCDC85B, MTATP6P18, SAGE3P, RP1-159A19.3, WBP1LP6, AC009477.7, AHCYP3, RP11-380I10.3, SYCE1L, TRAPPC6A, RP11-493E3.2, OR10B1P, LIME1, GPR32, CTC-461H2.3, AC008746.10, ACTRT1, CTD-2073O6.1, TRIR, RP11-696N14.3, AC012314.1,
AC012314.2, AC012314.3, AC012314.4, AC012314.5, AC012314.6, RAP1BP2, IGKV2OR2-8, RP11-216P16.6, GLUD1P9, RP13-150K15.1, RP11-163O19.1, OR52X1P, RP11-203F10.1, DUSP26, NUP210P1, RP11-38O14.5, NKAIN1P1, USP17L9P, RPSAP60, RP4-583P15.15, RPSA, HNRNPDLP2, RP11-565H13.3, RP11-16E18.1, OR7E16P,
RP11-63K6.5, RP11-18O11.2, RPL12P47, LHB, TRIM51JP, KRT18P8, FEM1AP3, AC013269.5, BIN1, PTP4A1P2, RFPL2, IGKV2D-14, USP17L14P, AC005034.2, RP11-467D10.2, RP11-644F5.12, RP11-351N4.4, LAMTOR4, RPS12, AC004556.1, OR10G6, CCNHP1, CFAP53P1, RP11-261B23.2, MZT2A,
OTOP2, UXT, LGALS7B, GRXCR2, RP5-901A4.4, AC171558.3, S1PR4, RP1-203C2.4, CYP46A4P, RPS3A, RP11-136I13.1, MTND4LP12, YDJC, S100A5, TAFA1, TP53I13, RP11-554D14.1, RP11-21I4.2, OR4E1, AC011753.6, AC010468.1, DPP7, RP5-837I24.5, RP11-505K1.1, FAM90A28P,
AC116050.1, ZNF863P, RP1-186E20.1, NKX2-6, NLRP10, RP11-293B20.2, TEDC1, RPL37P1, BEX5, RP11-15E1.4, RP11-81H14.4, RPS4XP23, AC073264.6, FAAP20, RPL3P4, OR4K8P, GUCY2D, RP11-72M10.7, LENG9, OXLD1, LSM7, RP11-405F3.2, MTCO1P43, RP5-1024G6.9, RP5-965K10.3,
RP11-632K21.6, TP53TG3GP, TRADD, CASP1P2, VPREB1, AIP, SERPINE2, RP11-335L23.2, SCAND1, MTND4P8, RPS4Y2, JTB, KLF18, FAM30B, BRMS1, RP11-1217F2.9, RP11-216M21.8, CRYGB, ODAM, ZNF646P1, PIEZO1P2, LL0XNC01-16G2.1, GUSBP6, MTFP1, RGCC,
RP11-688H10.1, CSN3, RARRES2P11, STMN3, ELK2BP, SPACA4, MTATP6P15, PARD6A, TEKTL1, METTL8P1, SIX6, RPS15P9, TMEM203, RP11-925D8.1, PAXX, RPL13A, NME3, RP11-520P18.1, AURKAIP1, CIB1, ISG20, HRAS, RPL35P4, RP11-408P14.1, SF3B5
